Phenotype: abnormal seizure response to electrical stimulation
Species: Mus musculus
Database: Mouse Genome Informatics, Mammalian Phenotype annotations of single-gene genotypes
Description: anomaly in the seizure activity response that is brought about by high or low frequency electrical stimulation
Identifier: MP:0001650
Parent terms: is a abnormal seizure response to inducing agent
Child terms with annotated genes: abnormal kindling response (15); minimal clonic seizures (4); maximal tonic hindlimb extension seizures (6)

Genes whose perturbation gives this phenotype (20):
- Nhlrc1 (NHL repeat containing 1): Nhlrc1<tm1(KOMP)Vlcg>/Nhlrc1<tm1(KOMP)Vlcg> PMID:24452334
- Hexb (hexosaminidase B): Hexb<tm1Grv>/Hexb<tm1Grv> PMID:8789434
- Tmem151b (transmembrane protein 151B): Tmem151b<tm1b(KOMP)Wtsi>/Tmem151b<tm1b(KOMP)Wtsi>; Tmem151b<nmf389>/Tmem151b<nmf389>; Tmem151b<nmf389>/Tmem151b<+>
- Dnm1 (dynamin 1): Dnm1<Ftfl>/Dnm1<+> PMID:20700442
- Prickle2 (prickle planar cell polarity protein 2): Prickle2<tm1Nue>/Prickle2<+> PMID:21276947; Prickle2<tm1Nue>/Prickle2<tm1Nue> PMID:21276947
- Prickle1 (prickle planar cell polarity protein 1): Prickle1<tm1Nue>/Prickle1<+> PMID:21276947; Prickle1<m1Ingm>/Prickle1<+> PMID:21276947; Prickle1<m2Ingm>/Prickle1<+> PMID:21276947
- Fcgr2b (Fc receptor, IgG, low affinity IIb): Fcgr2b<tm1Ttk>/Fcgr2b<tm1Ttk> PMID:21159799
- Fosb (Fos B proto-oncogene, AP-1 transcription factor subunit): Fosb<tm1Meg>/Fosb<tm1Meg> PMID:9712664
- Kcnt1 (potassium channel, subfamily T, member 1): Kcnt1<tm1.2Acsc>/Kcnt1<tm1.2Acsc> PMID:32081855
- Kcnq3 (potassium voltage-gated channel, subfamily Q, member 3): Kcnq3<tm1.1Naas>/Kcnq3<+> PMID:18483067
- Celf4 (CUGBP, Elav-like family member 4): Celf4<Ff>/Celf4<+> PMID:17677002
- Hrh2 (histamine receptor H2): Hrh2<tm1Yfks>/Hrh2<tm1Yfks> PMID:12729842
- Htr7 (5-hydroxytryptamine (serotonin) receptor 7): Htr7<tm1Wtkn>/Htr7<tm1Wtkn> PMID:17485199
- Syn1 (synapsin I): Syn1<tm1Pggd>/Syn1<tm1Pggd> PMID:7568108
- n-TRtct5 (nuclear encoded tRNA arginine 5 (anticodon TCT)): n-TRtct5<m1J>/n-TRtct5<m1J> PMID:32853550; n-TRtct5<tm1.1Slac>/n-TRtct5<tm1.1Slac> PMID:32853550
- Kcnq2 (potassium voltage-gated channel, subfamily Q, member 2): Kcnq2<Nmf134>/Kcnq2<Nmf134>; Kcnq2<Nmf134>/Kcnq2<+>; Kcnq2<Nmf134>/Kcnq2<+> PMID:16464983; 1 more
- Szt1: Szt1/Szt1<+> PMID:12700166; Szt1/Szt1<+> PMID:16464983
- nmf88: nmf88/nmf88
- Akt3 (Akt serine/threonine kinase 3): Akt3<tm1Mbb>/Akt3<tm1Mbb> PMID:21159799; Akt3<Nmf350>/Akt3<Nmf350> PMID:21159799; Akt3<Nmf350>/Akt3<+> PMID:21159799
- Scn9a (sodium channel, voltage-gated, type IX, alpha): Scn9a<tm1.1Naas>/Scn9a<tm1.1Naas> PMID:19763161

Further genes annotated to more specific terms (16):
Ap3m2, Apoe, Atp1a3, Crem, Fgf13, Gfra2, Gnao1, Gnb1, Grin2a, Hnrnpu, Nmf31, Scn1a, Slc1a3, Slc32a1, St3gal4, Szt2
